Organism: Mus musculus
Source: MSigDB 2026.2.Mm, Mammalian Phenotype Ontology

Members (15):
Aqp1, Aqp2, Aqp3, Atp6v0a4, Cln3, Kcne1, Pla2g4a, Rln1, Slc2a2, Slc4a1, Steap3, Trpv1, Trpv4, Umod, Vamp8

Set: MP_ABNORMAL_BLOOD_OSMOLALITY
anomaly in the concentration of ions in the blood or blood fractions compared to the normal state, sometimes reported as increased or decreased osmotic fragility
Exact source: MP:0008996
